abnormal lumbar dorsal root ganglion morphology
Mus musculus (genes given as human orthologs), Harmonizome dataset MPO Gene-Phenotype Associations

any structural anomaly of the group of nerve cell bodies located on the dorsal spinal roots within the vertebral column at the level of the lumbar vertebrae (Mammalian Phenotype Ontology, MP_0006404)

Link: http://www.informatics.jax.org/searches/Phat.cgi?id=MP:0006404
Set type: phenotype
Association: gene-phenotype associations from phenotyping studies of knockout mice
Measurement: association by various assays depending on phenotype

Genes (13):
- NGFR (nerve growth factor receptor)
- NTRK2 (neurotrophic receptor tyrosine kinase 2)
- NTRK3 (neurotrophic receptor tyrosine kinase 3)
- DOCK3 (dedicator of cytokinesis 3)
- GDF15 (growth differentiation factor 15)
- BDNF (brain derived neurotrophic factor)
- NTF4 (neurotrophin 4)
- GABBR1 (gamma-aminobutyric acid type B receptor subunit 1)
- BCL2 (BCL2 apoptosis regulator)
- NTF3 (neurotrophin 3)
- GAL (galanin and GMAP prepropeptide)
- NDN (necdin, MAGE family member)
- GALR2 (galanin receptor 2)
